Organism: Mus musculus
Source: Enrichr library MGI Mammalian Phenotype Level 4 2024
Set type: genes associated with a phenotype
Resource: http://www.informatics.jax.org/

Genes (31):
- Ndufs4 (NADH:ubiquinone oxidoreductase core subunit S4)
- Col17a1 (collagen, type XVII, alpha 1)
- Hoxc13 (homeobox C13)
- Hephl1 (hephaestin-like 1)
- Mecp2 (methyl CpG binding protein 2)
- Dsg3 (desmoglein 3)
- Nexmif (neurite extension and migration factor)
- Krt71 (keratin 71)
- Far2 (fatty acyl CoA reductase 2)
- Tal1 (T cell acute lymphocytic leukemia 1)
- Ptch1 (patched 1)
- Col19a1 (collagen, type XIX, alpha 1)
- Tmprss6 (transmembrane serine protease 6)
- Nsdhl (NAD(P) dependent steroid dehydrogenase-like)
- Col1a1 (collagen, type I, alpha 1)
- Cidea (cell death-inducing DNA fragmentation factor, alpha subunit-like effector A)
- Fa2h (fatty acid 2-hydroxylase)
- Edaradd (EDAR associated via death domain)
- Grhl1 (grainyhead like transcription factor 1)
- Cask (calcium/calmodulin dependent serine protein kinase)
- Ptpn6 (protein tyrosine phosphatase, non-receptor type 6)
- Eda (ectodysplasin-A)
- Bcl2a1a (B cell leukemia/lymphoma 2 related protein A1a)
- Mmp14 (matrix metallopeptidase 14 (membrane-inserted))
- Aars1 (alanyl-tRNA synthetase 1)
- Vcp (valosin containing protein)
- Csgalnact1 (chondroitin sulfate N-acetylgalactosaminyltransferase 1)
- Aifm1 (apoptosis-inducing factor, mitochondrion-associated 1)
- Otc (ornithine transcarbamylase)
- Edar (ectodysplasin-A receptor)
- Hoxb8 (homeobox B8)

Gene set: Focal Hair Loss MP:0000418
